# MEIS2 (Meis homeobox 2)

Organism: Homo sapiens
Source: ChEA3 tissue library, skin
Content: genes co-expressed with the factor in samples of this tissue

Co-expressed genes (300):
DISP2, BTBD19, GNLY, RP11-578F21.4, STUM, MC2R, HOXB13, TRBV2, SRRM4, PLCXD3, NDP, MROH7, BORCS8, KIR2DS3, SEPTIN7P2, HLA-V, FAM9A, ZNF585B, PKNOX2, MECOM, KCNJ6, POU2AF1, LST1, RP11-814E24.1, PDE10A,
ADAP1, AC156455.2, RNFT2, TRBV14, HMGB1P17, TMCO5B, TRBV1, C2orf92, NIBAN3, TARM1, DMRTC1, SARDH, KSR2, RP11-483E23.2, HERC4, SRGAP1, HECW1, CFAP97D1, ORAI2, SHISAL2A, FCN1, SBK1, NEXN, ASB18, SPACA6,
DACT3, A1BG, STMND1, TNR, RP11-124D2.7, SCIMP, RPLP0P2, TMEM78, HAMP, KCTD19, RP5-1198O20.5, RP11-692E14.1, RP11-586D19.1, GPR173, ADGRD2, MRPS17P1, TRBJ1-1, RP11-44D5.1, FRRS1L, YWHAQP5, SPN, AC079248.1, RP11-286N22.8, GABRA2, CCL17,
GOLGA6L22, HMGB1P39, PROSER3, LILRB1, IZUMO2, ZNF674, C5AR2, BNIP3P28, EYA3, SLC4A5, AGO2, AL353898.1, FMN2, SLC11A1, HCAR1, SCN2B, KLB, SPIB, AP006285.1, AP006285.2, ABHD1, TMEM266, AC019206.1, RP11-229P13.2, ZNF19,
CEACAM22P, TRIM73, AC073065.3, SLC17A7, ZBTB8B, NPFFR1, ATP1A4, PDE4C, ARL10, AC110926.4, KCNA7, GYG2P1, SCLY, AP4S1, PGAM1P5, CLEC4G, SLC13A5, RNF115, PABIR3, IL12RB1, ZNF835, RP11-346I3.2, TERB1, NUGGC, ZNF383,
AC016712.1, NIM1K, ZNF382, GPR82, ZNF713, TSLIG3C, MAB21L1, CDH18, SGIP1, FAM227A, DSEL, CTD-2521M24.4, ATXN2, KCNK3, TMEM130, RP11-58E21.1, C15orf40, CMB9-22P13.1, ONECUT3, CA5A, VENTXP4, BCL2L15, RP11-307A17.2, SPIRE2, ACBD7,
PTGES3L, IL17REL, RASGRP3, FCAR, SP140L, CYP1A2, ZNF169, LMO7, TMEM145, AL354828.2, MEFV, CCDC142, TAF8, SAG, WDR31, SLC26A8, TLE4, TCF23, MTND1P10, ZNF556, CTRC, MPLKIP, MTCO1P25, ADRA1A, FBXL18,
TMEM213, CATIP, POLN, TMEM105, SCN8A, RP11-472E5.3, CCNB3P1, F2RL3, RP11-111M22.2, OXTR, DNAJC5B, VENTX, PDCD6IPP2, CYP3A43, SEPTIN11, NCMAP, RP11-77H9.1, PDZD7, MYT1L, RP11-169L17.3, DIRAS2, TMEM106A, RP11-153I24.5, IYD, ACTG1P9,
HYPK, MYH7B, MDS2, P2RX5-TAX1BP3, CATSPERB, ZNF527, SLC28A2, ZNF283, FLJ42102, BEND2, SCN3B, SLC36A2, XKR9, CFAP74, WDR97, AL365202.1, RHBG, GP2, MYLK, MBD5, PSPN, PPIAL4G, LRRC74B, CNKSR3, CABP4,
RP11-2I17.1, RPS6P20, PLA2G2C, SRARP, TVP23C, RP11-551L14.4, ZC3H12D, RP11-644F5.10, CHST12, TLCD2, NLRP12, EML6, SLC12A5, ERN2, GTF2IRD2, TMEM236, INGX, IZUMO1, LINC00674, TWIST1, APOC1P1, RP11-333E13.4, FTLP6, TTLL5, CTCFL,
SIGLEC10, SNX29P2, GRIK2, RBM22P2, SVOP, SLC7A9, LRCH3, ZNF70, TBXA2R, TTC16, SULT2A1, FEZ2, RP11-270M14.1, LRTOMT, DAND5, ZNF554, FAM169BP, TSC22D2, MTND4P30, LINC03042, PCNPP2, DAPK2, USHBP1, WHAMMP3, ETF1P2,
TBX3, GVQW1, C5AR1, ZNF766, CATSPERG, FRMPD3, CEP112, ANXA13, MYO18A, KIF6, C2orf81, ZNF774, ST3GAL2, ZNF843, ELOCP33, CCDC57, AARD, SPATA31A7, FFAR2, SCAND2P, PNLIPP1, AMD1P4, SLC52A1, ABCB9, ACAP1
